Aortic Aneurysm, Thoracoabdominal
Homo sapiens, DisGeNET, curated associations

UMLS: C0340630
Class: Disease or Syndrome

Associated genes (7):
- ACTA2 (actin alpha 2, smooth muscle): score 0.30; CTD; 1 papers
- FBN1 (fibrillin 1): score 0.30; CTD; 1 papers
- MMP2 (matrix metallopeptidase 2): score 0.30; CTD; 1 papers
- MMP9 (matrix metallopeptidase 9): score 0.30; CTD; 1 papers
- TGFB2 (transforming growth factor beta 2): score 0.30; CTD; 2 papers
- TGFBR2 (transforming growth factor beta receptor 2): score 0.30; CTD; 1 papers
- ROBO4 (roundabout guidance receptor 4): score 0.30; CTD; 1 papers
